Organism: Homo sapiens
Source: MSigDB 2026.2.Hs, GO biological process

Members (9):
- CEP41 (centrosomal protein 41)
- CFAP20 (cilia and flagella associated protein 20)
- TTLL1 (TTL family tubulin polyglutamylase complex subunit L1)
- TTLL11 (tubulin tyrosine ligase like 11)
- TTLL13 (tubulin tyrosine ligase like 13)
- TTLL4 (tubulin tyrosine ligase like 4)
- TTLL5 (tubulin tyrosine ligase like 5)
- TTLL6 (tubulin tyrosine ligase like 6)
- TTLL7 (tubulin tyrosine ligase like 7)

Gene set: GOBP_PROTEIN_POLYGLUTAMYLATION
protein polyglutamylation
Exact source: GO:0018095
